phytanoyl-CoA dioxygenase activity
Mus musculus, Gene Ontology annotations

Catalysis of the reaction: 2-oxoglutarate + O2 + phytanoyl-CoA = 2-hydroxyphytanoyl-CoA + CO2 + succinate.

Identifier: GO:0048244
Parent terms: is a 2-oxoglutarate-dependent dioxygenase activity
Aspect: molecular function
Evidence codes: IBA biological aspect of ancestor; IEA electronic annotation; ISO sequence orthology; ISS sequence or structural similarity

Genes annotated directly (1):
- Phyh (phytanoyl-CoA hydroxylase): enables, IEA; ISS; IBA; ISO
